Stress
Homo sapiens, Harmonizome dataset HuGE Navigator Gene-Phenotype Associations

Set type: phenotype
Association: gene-phenotype associations by automated GWAS curation
Measurement: genetic association by text-mining

Genes (9):
ADRB2, APOE, COMT, DRD2, EDN1, ESR1, HTR2A, NOS3, SLC6A4
